type iv pilus
Homo sapiens, Harmonizome dataset COMPARTMENTS Text-mining Protein Localization Evidence Scores

A short filamentous structure on the surface of a bacterial cell distinguished from other pili by post-translational N-methylation of the pilin monomers. (Gene Ontology, GO_0044096)

Set type: cellular component
Association: protein-cellular component associations from automated text-mining of biomedical literature
Measurement: association by text-mining

Genes (50):
- SERPINA2 (serpin family A member 2 (gene/pseudogene))
- RNF112 (ring finger protein 112)
- ZNF174 (zinc finger protein 174)
- COMP (cartilage oligomeric matrix protein)
- ADGRG1 (adhesion G protein-coupled receptor G1)
- VCX3B (variable charge X-linked 3B)
- VCX (variable charge X-linked)
- VCX2 (variable charge X-linked 2)
- VCX3A (variable charge X-linked 3A)
- CD46 (CD46 molecule)
- LAP3 (leucine aminopeptidase 3)
- CPZ (carboxypeptidase Z)
- OBSL1 (obscurin like cytoskeletal adaptor 1)
- PIGY (phosphatidylinositol glycan anchor biosynthesis class Y)
- CAMLG (calcium modulating ligand)
- HPSE2 (heparanase 2 (inactive))
- DNAH8 (dynein axonemal heavy chain 8)
- TAPBP (TAP binding protein)
- CNTN2 (contactin 2)
- ESD (esterase D)
- MAP3K20 (mitogen-activated protein kinase kinase kinase 20)
- NUPR1 (nuclear protein 1, transcriptional regulator)
- YES1 (YES proto-oncogene 1, Src family tyrosine kinase)
- YME1L1 (YME1 like 1 ATPase)
- TXNL4B (thioredoxin like 4B)
- MRS2 (magnesium transporter MRS2)
- CILK1 (ciliogenesis associated kinase 1)
- VAV2 (vav guanine nucleotide exchange factor 2)
- ECE1 (endothelin converting enzyme 1)
- RPGR (retinitis pigmentosa GTPase regulator)
- EPS8 (EGFR pathway substrate 8, signaling adaptor)
- EZR (ezrin)
- RBSN (rabenosyn, RAB effector)
- UMOD (uromodulin)
- SAMM50 (SAMM50 sorting and assembly machinery component)
- ZMPSTE24 (zinc metallopeptidase STE24)
- AK1 (adenylate kinase 1)
- LARS1 (leucyl-tRNA synthetase 1)
- CPB1 (carboxypeptidase B1)
- DROSHA (drosha ribonuclease III)
- PPP1R14A (protein phosphatase 1 regulatory inhibitor subunit 14A)
- BBOX1 (gamma-butyrobetaine hydroxylase 1)
- HSPA9 (heat shock protein family A (Hsp70) member 9)
- NRG1 (neuregulin 1)
- FSCN2 (fascin actin-bundling protein 2, retinal)
- ATF3 (activating transcription factor 3)
- GPR162 (G protein-coupled receptor 162)
- MCM8 (minichromosome maintenance 8 homologous recombination repair factor)
- ERBB4 (erb-b2 receptor tyrosine kinase 4)
- PXN (paxillin)
